Organism: Homo sapiens
Source: Enrichr library Human Phenotype Ontology
Set type: genes associated with a phenotype
Resource: http://www.human-phenotype-ontology.org/

Genes (9):
- C4A (complement C4A (Chido/Rodgers blood group))
- HLA-B (major histocompatibility complex, class I, B)
- IL10 (interleukin 10)
- IL12RB2 (interleukin 12 receptor subunit beta 2)
- IL23R (interleukin 23 receptor)
- MEFV (MEFV innate immunity regulator, pyrin)
- NOD2 (nucleotide binding oligomerization domain containing 2)
- STAT4 (signal transducer and activator of transcription 4)
- TLR4 (toll like receptor 4)

Set: Optic neuritis (HP:0100653)
